Organism: Xenopus tropicalis
Source: Gene Ontology annotations
Aspect: cellular component
Evidence codes: IBA biological aspect of ancestor

Genes annotated directly (1):
- plekho1 (pleckstrin homology domain containing O1): is active in, IBA

GO term: muscle cell projection membrane
The portion of the plasma membrane surrounding a muscle cell projection.
Identifier: GO:0036195
Parent terms: is a cell projection membrane; part of muscle cell projection
